Organism: Homo sapiens
Source: Harmonizome dataset ENCODE Transcription Factor Targets (part 3 of 3)
Set type: transcription factor
Association: target gene-transcription factor associations by binding of transcription factor near transcription start site of gene
Measurement: transcription factor DNA-binding by ChIP-seq

Genes, continued:
REL, RELA, RELB, RELCH, RELL1, RELL2, RELT, REPIN1, REPS1, RER1, RERE, RETREG2, RETREG3, RETSAT, REV3L, REX1BD, REXO1, REXO2, REXO4, RFC1, RFC2, RFC4, RFC5, RFESD, RFFL,
RFLNB, RFNG, RFT1, RFTN1, RFWD3, RFX1, RFX3, RFX7, RFXAP, RGL1, RGL2, RGMB, RGP1, RGS1, RGS11, RGS16, RGS2, RGS9, RHBDD1, RHBDD2, RHBDD3, RHBDF1, RHEB, RHEBL1, RHNO1,
RHOA, RHOB, RHOD, RHOF, RHOG, RHOH, RHOQ, RHOT1, RHOT2, RIBC1, RIC1, RIC8A, RIC8B, RICTOR, RIDA, RIF1, RIMBP3, RIMKLA, RIMOC1, RIN3, RING1, RINL, RINT1, RIOK1, RIOK2,
RIOK3, RIOX1, RIOX2, RITA1, RLF, RLIG1, RLIM, RMC1, RMDN1, RMDN2, RMDN3, RMI1, RMI2, RMND1, RMND5A, RMND5B, RMP64, RNASE13, RNASE4, RNASEH1, RNASEH2A, RNASEH2B, RNASEH2C, RNASEK, RND1,
RND3, RNF10, RNF103, RNF111, RNF113A, RNF114, RNF115, RNF121, RNF123, RNF126, RNF13, RNF135, RNF138, RNF139, RNF14, RNF141, RNF146, RNF149, RNF151, RNF157, RNF166, RNF167, RNF168, RNF169, RNF170,
RNF180, RNF185, RNF19A, RNF19B, RNF2, RNF20, RNF214, RNF215, RNF216, RNF24, RNF25, RNF26, RNF31, RNF34, RNF38, RNF4, RNF41, RNF43, RNF44, RNF5, RNF6, RNF7, RNF8, RNFT1, RNGTT,
RNH1, RNLS, RNMT, RNPC3, RNPEP, RNPS1, RNU11, RNU12, RNU4ATAC, RO60, ROCK1, ROCK1P1, ROCK2, ROGDI, ROM1, ROMO1, RP9, RPA1, RPA2, RPA3, RPAIN, RPAP1, RPAP2, RPAP3, RPE,
RPF1, RPGR, RPGRIP1L, RPH3A, RPIA, RPL10, RPL10A, RPL11, RPL12, RPL13, RPL13A, RPL13AP5, RPL14, RPL15, RPL17, RPL17-C18orf32, RPL18, RPL18A, RPL19, RPL21, RPL21P28, RPL22, RPL22L1, RPL23, RPL23A,
RPL24, RPL26, RPL27, RPL27A, RPL28, RPL29, RPL3, RPL30, RPL31, RPL32, RPL32P3, RPL34, RPL35, RPL35A, RPL36, RPL36A, RPL36AL, RPL37, RPL37A, RPL38, RPL39, RPL4, RPL41, RPL5, RPL6,
RPL7, RPL7A, RPL7L1, RPL8, RPL9, RPLP0, RPLP1, RPLP2, RPN1, RPN2, RPP14, RPP21, RPP25, RPP25L, RPP30, RPP40, RPPH1, RPRD1A, RPRD1B, RPRD2, RPS10, RPS10-NUDT3, RPS11, RPS12, RPS13,
RPS14, RPS15, RPS15A, RPS16, RPS17, RPS18, RPS19, RPS19BP1, RPS2, RPS20, RPS21, RPS23, RPS24, RPS25, RPS26, RPS27, RPS27A, RPS27L, RPS28, RPS29, RPS3, RPS3A, RPS4X, RPS5, RPS6,
RPS6KA3, RPS6KA5, RPS6KB1, RPS6KB2, RPS6KC1, RPS7, RPS8, RPS9, RPSA, RPTOR, RPUSD1, RPUSD2, RPUSD3, RPUSD4, RRAGA, RRAGC, RRAS, RRM1, RRM2, RRN3, RRP1, RRP15, RRP1B, RRP36, RRP7A,
RRP8, RRP9, RRS1, RS1, RSBN1, RSBN1L, RSF1, RSL1D1, RSL24D1, RSPRY1, RSRC1, RSRC2, RSU1, RTCA, RTCB, RTF1, RTF2, RTL10, RTN3, RTN4, RTN4IP1, RTRAF, RTTN, RUBCN, RUBCNL,
RUFY1, RUMY1, RUNX1, RUNX2, RUNX3, RUSF1, RUVBL1, RUVBL2, RWDD1, RWDD2A, RWDD2B, RWDD3, RWDD4, RXRB, RYBP, S100A11, S100A13, S100A6, S100PBP, S1PR1, S1PR3, SAAL1, SAC3D1, SACK1G, SACM1L,
SACS, SAE1, SAFB, SAFB2, SAMD1, SAMD10, SAMD14, SAMD4B, SAMD8, SAMM50, SAMSN1, SAMTOR, SAP130, SAP18, SAP30, SAP30BP, SAP30L, SAPCD2, SAR1A, SAR1B, SARNP, SARS1, SARS2, SART1, SART3,
SASH3, SASS6, SAT1, SATB2, SAV1, SAXO2, SAXO6, SAYSD1, SBDS, SBF1, SBF2, SBK1, SBNO1, SBNO2, SC5D, SCAF1, SCAF11, SCAF4, SCAF8, SCAI, SCAMP2, SCAMP3, SCAMP4, SCAND1, SCAP,
SCAPER, SCARB1, SCARNA13, SCARNA17, SCARNA2, SCCPDH, SCD, SCFD1, SCFD2, SCIMP, SCLT1, SCLY, SCN2A, SCNM1, SCO1, SCO2, SCRIB, SCRN3, SCT, SCYL1, SCYL2, SCYL3, SDAD1, SDC4, SDCBP,
SDCCAG8, SDE2, SDF2, SDF2L1, SDF4, SDHA, SDHAF1, SDHAF2, SDHAF3, SDHB, SDHC, SDHD, SDR39U1, SDS, SEC11A, SEC11C, SEC13, SEC14L1, SEC16A, SEC16B, SEC22B, SEC22C, SEC23A, SEC23B, SEC23IP,
SEC24A, SEC24B, SEC24C, SEC24D, SEC31A, SEC61A1, SEC61G, SEC62, SEC63, SECISBP2, SECISBP2L, SEH1L, SEL1L, SELENOF, SELENOH, SELENOI, SELENOK, SELENOO, SELENOS, SELENOT, SELPLG, SEM1, SEMA4B, SEMA4C, SEMA4D,
SENP1, SENP2, SENP3, SENP5, SENP6, SENP7, SENP8, SEPHS1, SEPHS2, SEPSECS, SEPTIN10, SEPTIN11, SEPTIN2, SEPTIN7, SEPTIN8, SERAC1, SERBP1, SERF2, SERHL, SERINC1, SERINC3, SERINC4, SERINC5, SERP1, SERPINB9,
SERPINE1, SERPINI1, SERTAD2, SERTAD3, SESN1, SESN2, SESN3, SET, SETD1A, SETD1B, SETD2, SETD3, SETD5, SETD6, SETD7, SETDB1, SETDB2, SETMAR, SETX, SF1, SF3A1, SF3A2, SF3A3, SF3B1, SF3B2,
SF3B3, SF3B4, SF3B5, SF3B6, SFI1, SFN, SFPQ, SFR1, SFSWAP, SFT2D1, SFT2D2, SFT2D3, SFXN4, SFXN5, SGCB, SGF29, SGO1, SGSM2, SGSM3, SGTB, SH2B1, SH2B2, SH2B3, SH2D1B, SH2D2A,
SH2D3C, SH3BGRL3, SH3BP1, SH3BP5L, SH3GL1, SH3GLB1, SH3GLB2, SH3RF1, SH3YL1, SHANK1, SHARPIN, SHB, SHC1, SHCBP1, SHISA4, SHISA5, SHKBP1, SHLD2, SHMT1, SHMT2, SHOC2, SHPK, SHPRH, SHQ1, SHTN1,
SIAH2, SIDT2, SIGMAR1, SIK1, SIK2, SIK3, SIKE1, SIL1, SIMC1, SIN3A, SINHCAF, SIPA1, SIRAL1, SIRAL2, SIRPA, SIRT1, SIRT2, SIRT3, SIRT4, SIRT6, SIRT7, SIVA1, SIX1, SIX5, SKA1,
SKA2, SKA3, SKAP2, SKI, SKIC2, SKIC3, SKIC8, SKIDA1, SKIL, SKP1, SKP2, SLAIN1, SLAIN2, SLAMF1, SLAMF6, SLAMF7, SLBP, SLC10A3, SLC10A7, SLC11A1, SLC11A2, SLC12A6, SLC12A9, SLC15A4, SLC16A1,
SLC16A13, SLC16A3, SLC16A6, SLC17A5, SLC17A7, SLC17A9, SLC19A1, SLC1A4, SLC1A5, SLC20A1, SLC20A2, SLC22A15, SLC25A1, SLC25A10, SLC25A11, SLC25A16, SLC25A17, SLC25A19, SLC25A20, SLC25A22, SLC25A26, SLC25A27, SLC25A28, SLC25A29, SLC25A3,
SLC25A32, SLC25A33, SLC25A34, SLC25A35, SLC25A36, SLC25A37, SLC25A39, SLC25A4, SLC25A40, SLC25A42, SLC25A43, SLC25A44, SLC25A46, SLC25A5, SLC25A5-AS1, SLC25A51, SLC25A53, SLC25A6, SLC26A6, SLC27A4, SLC29A2, SLC2A1, SLC2A3, SLC2A4, SLC2A5,
SLC30A1, SLC30A3, SLC30A5, SLC30A6, SLC30A7, SLC30A9, SLC31A1, SLC31A2, SLC33A1, SLC35A1, SLC35A2, SLC35A3, SLC35A4, SLC35A5, SLC35B1, SLC35B2, SLC35B3, SLC35B4, SLC35C1, SLC35D1, SLC35D3, SLC35E1, SLC35E2A, SLC35E3, SLC35F5,
SLC35H1, SLC36A4, SLC37A3, SLC37A4, SLC38A1, SLC38A10, SLC38A12, SLC38A2, SLC38A6, SLC38A7, SLC38A9, SLC39A1, SLC39A10, SLC39A13, SLC39A4, SLC39A6, SLC39A7, SLC39A9, SLC3A2, SLC41A1, SLC43A2, SLC43A3, SLC44A1, SLC44A2, SLC45A2,
SLC46A1, SLC4A1AP, SLC4A2, SLC50A1, SLC52A2, SLC5A3, SLC5A6, SLC61A1, SLC66A1, SLC68A1, SLC71A1, SLC71A2, SLC75A1, SLC7A1, SLC7A11, SLC7A3, SLC7A6, SLC7A6OS, SLC7A7, SLC9A1, SLC9A6, SLC9A8, SLC9B1, SLC9D1, SLCO5A1,
SLF1, SLF2, SLFN12, SLFN5, SLIRP, SLMAP, SLTM, SLU7, SLX1B, SLX4IP, SLX9, SMAD2, SMAD3, SMAD4, SMAD5, SMAD6, SMARCA2, SMARCA4, SMARCA5, SMARCAD1, SMARCAL1, SMARCB1, SMARCC1, SMARCC2, SMARCD1,
SMARCD2, SMARCE1, SMC1A, SMC2, SMC3, SMC4, SMC5, SMC6, SMCHD1, SMCR8, SMDT1, SMG1, SMG5, SMG6, SMG7, SMG8, SMG9, SMIM11, SMIM12, SMIM13, SMIM14, SMIM15, SMIM19, SMIM7, SMIM8,
SMN1, SMNDC1, SMPD1, SMPD3, SMPD4, SMTN, SMU1, SMUG1, SMURF2, SMYD4, SMYD5, SNAP29, SNAP47, SNAPC1, SNAPC2, SNAPC3, SNAPC4, SNAPC5, SNAPIN, SND1, SNF8, SNHG1, SNHG10, SNHG11, SNHG12,
SNHG15, SNHG29, SNHG3, SNHG32, SNHG4, SNHG5, SNHG6, SNHG7, SNHG8, SNHG9, SNIP1, SNN, SNORA10, SNORA13, SNORA16A, SNORA17A, SNORA17B, SNORA21, SNORA24, SNORA26, SNORA33, SNORA3A, SNORA41, SNORA44, SNORA48,
SNORA50C, SNORA52, SNORA57, SNORA6, SNORA61, SNORA64, SNORA65, SNORA68, SNORA69, SNORA70, SNORA71D, SNORA71E, SNORA74A, SNORA78, SNORA7A, SNORA7B, SNORA80B, SNORA9, SNORD100, SNORD101, SNORD104, SNORD110, SNORD12, SNORD12B, SNORD12C,
SNORD15A, SNORD16, SNORD18A, SNORD19, SNORD2, SNORD22, SNORD24, SNORD25, SNORD26, SNORD27, SNORD28, SNORD29, SNORD32A, SNORD33, SNORD34, SNORD35A, SNORD35B, SNORD36B, SNORD37, SNORD38A, SNORD42B, SNORD43, SNORD44, SNORD45A, SNORD45B,
SNORD45C, SNORD46, SNORD47, SNORD48, SNORD49A, SNORD49B, SNORD4A, SNORD50A, SNORD50B, SNORD52, SNORD54, SNORD55, SNORD58A, SNORD58B, SNORD60, SNORD61, SNORD65, SNORD68, SNORD72, SNORD73B, SNORD74, SNORD75, SNORD76, SNORD77, SNORD87,
SNORD88A, SNORD88C, SNORD93, SNORD96A, SNORD99, SNRNP200, SNRNP25, SNRNP27, SNRNP35, SNRNP40, SNRNP48, SNRNP70, SNRPA, SNRPA1, SNRPB, SNRPB2, SNRPC, SNRPD1, SNRPD2, SNRPD3, SNRPE, SNRPF, SNRPG, SNU13, SNUPN,
SNW1, SNX1, SNX11, SNX12, SNX13, SNX14, SNX15, SNX16, SNX17, SNX18, SNX19, SNX2, SNX20, SNX22, SNX27, SNX29, SNX3, SNX32, SNX4, SNX5, SNX6, SNX8, SNX9, SOAT1, SOCS1,
SOCS4, SOCS5, SOCS6, SOCS7, SOD1, SOD2, SON, SORD, SOS1, SOWAHC, SOX15, SOX4, SP1, SP2, SP3, SP4, SPACA9, SPAG5, SPAG7, SPAG9, SPAST, SPATA1, SPATA17, SPATA2, SPATA2L,
SPATA33, SPATA6, SPATA7, SPATS1, SPATS2, SPC24, SPC25, SPCS1, SPCS2, SPCS3, SPDL1, SPEF1, SPEN, SPEN-AS1, SPG11, SPG7, SPHK2, SPI1, SPIB, SPIN1, SPIN4, SPINDOC, SPMIP4, SPNS1, SPOPL,
SPOUT1, SPPL2A, SPPL2B, SPPL3, SPR, SPRED1, SPRED2, SPRED3, SPRTN, SPRYD3, SPRYD4, SPSB3, SPTAN1, SPTLC1, SPTLC2, SPTSSA, SPTY2D1, SQSTM1, SRBD1, SRCAP, SRD5A1, SRD5A3, SREBF1, SREK1, SREK1IP1,
SRF, SRFBP1, SRGAP2, SRGN, SRM, SRP14, SRP19, SRP54, SRP68, SRP72, SRP9, SRPK1, SRPRA, SRPRB, SRR, SRRD, SRRM1, SRRM2, SRRT, SRSF1, SRSF10, SRSF11, SRSF2, SRSF3, SRSF4,
SRSF5, SRSF6, SRSF7, SRSF9, SS18, SS18L1, SS18L2, SSB, SSBP1, SSBP2, SSBP3, SSBP4, SSMEM1, SSNA1, SSR1, SSR2, SSR3, SSR4, SSRP1, SSX2IP, ST13, ST3GAL1, ST3GAL2, ST3GAL4, ST6GALNAC4,
ST7, ST7-AS1, ST7-OT4, ST7L, ST8SIA4, ST8SIA6, STAG1, STAG2, STAM, STAM2, STAMBPL1, STARD13, STARD3, STARD3NL, STARD4, STARD6, STARD7, STAT1, STAT2, STAT3, STAT4, STAT5A, STAT5B, STAT6, STAU1,
STIL, STIM1, STIM2, STING1, STIP1, STK10, STK11, STK11IP, STK16, STK17A, STK24, STK25, STK3, STK35, STK36, STK38, STK38L, STK4, STK40, STKLD1, STMN1, STMP1, STOM, STOML1, STOML2,
STOX1, STRA13, STRADA, STRADB, STRAP, STRIP1, STRN, STRN3, STRN4, STT3A, STT3B, STUB1, STX11, STX12, STX16, STX16-NPEPL1, STX18, STX1A, STX4, STX5, STX6, STXBP1, STXBP2, STXBP5, STXBP5L,
STYXL1, SUB1, SUCLG1, SUCLG2, SUCO, SUDS3, SUFU, SUGCT, SUGP1, SUGP2, SUGT1, SUMF2, SUMO1, SUMO2, SUMO3, SUN1, SUN2, SUPT16H, SUPT3H, SUPT4H1, SUPT5H, SUPT6H, SUPT7L, SUPV3L1, SURF1,
SURF2, SURF4, SURF6, SUV39H1, SUV39H2, SUZ12, SWI5, SWSAP1, SWT1, SYAP1, SYF2, SYMPK, SYN3, SYNCRIP, SYNE3, SYNGR2, SYNGR4, SYNJ1, SYNJ2BP, SYNRG, SYP, SYS1, SYT11, SYT14, SYT3,
SYT4, SYVN1, SZRD1, SZT2, TAB1, TAB3, TAC4, TACC1, TACC3, TACO1, TADA1, TADA2A, TADA2B, TADA3, TAF1, TAF10, TAF11, TAF12, TAF13, TAF15, TAF1C, TAF1D, TAF2, TAF3, TAF4,
TAF4B, TAF5, TAF5L, TAF6, TAF6L, TAF7, TAF8, TAF9, TAFAZZIN, TAGLN2, TALDO1, TAMALIN, TAMM41, TANGO2, TANGO6, TANK, TAOK1, TAOK2, TAOK3, TAP1, TAP2, TAPBP, TAPT1, TARBP1, TARBP2,
TARDBP, TARS2, TAS1R1, TASOR, TASP1, TATDN1, TATDN2, TATDN3, TAX1BP1, TAX1BP3, TBC1D1, TBC1D10A, TBC1D10B, TBC1D10C, TBC1D12, TBC1D13, TBC1D15, TBC1D17, TBC1D19, TBC1D20, TBC1D22A, TBC1D22B, TBC1D23, TBC1D24, TBC1D2B,
TBC1D31, TBC1D5, TBC1D7, TBC1D8B, TBC1D9, TBC1D9B, TBCB, TBCC, TBCCD1, TBCD, TBCE, TBCK, TBL1X, TBL1XR1, TBL2, TBL3, TBP, TBPL1, TBX3, TBX6, TCAIM, TCEA1, TCEA2, TCEAL9, TCEANC,
TCEANC2, TCERG1, TCF12, TCF19, TCF25, TCF3, TCF4, TCF7, TCHP, TCIRG1, TCOF1, TCP1, TCP11L1, TCTA, TDG, TDP1, TDP2, TDRD3, TEC, TECPR1, TECPR2, TECR, TEDC1, TEDC2, TEFM,
TELO2, TEN1, TENT2, TENT4A, TENT5A, TENT5C, TEP1, TEPSIN, TERC, TERF1, TERF2, TERF2IP, TESPA1, TET2, TET3, TEX10, TEX13B, TEX14, TEX15, TEX2, TEX264, TEX30, TFAM, TFAP4, TFB1M,
TFB2M, TFCP2, TFDP1, TFDP2, TFE3, TFEB, TFG, TFIP11, TFPT, TFRC, TGDS, TGFB1, TGFB2, TGFBR1, TGFBR2, TGFBR3, TGFBRAP1, TGIF1, TGOLN2, TGS1, THADA, THAP1, THAP11, THAP2, THAP3,
THAP4, THAP5, THAP6, THAP7, THAP7-AS1, THAP9, THBS3, THCYTX, THEM4, THEM6, THG1L, THOC1, THOC2, THOC3, THOC5, THOC6, THRAP3, THTPA, THUMPD1, THUMPD2, THUMPD3, THYN1, TIAL1, TIAM2, TICAM1,
TICRR, TIFA, TIGAR, TIGD1, TIGD5, TIGD6, TIMELESS, TIMM10, TIMM10B, TIMM13, TIMM17A, TIMM17B, TIMM21, TIMM22, TIMM23, TIMM29, TIMM44, TIMM50, TIMM8A, TIMM8B, TIMM9, TIMMDC1, TINF2, TIPARP, TIPARP-AS1,
TIPIN, TIPRL, TIRAP, TJAP1, TK1, TK2, TKFC, TKT, TLCD3A, TLCD5, TLE3, TLE4, TLE5, TLE6, TLK1, TLK2, TLN1, TLNRD1, TLR2, TLR9, TM2D1, TM2D2, TM2D3, TM4SF1, TM9SF1,
TM9SF2, TM9SF3, TM9SF4, TMA16, TMA7, TMBIM4, TMBIM6, TMC6, TMCC1, TMCO1, TMCO4, TMCO6, TMED1, TMED10, TMED2, TMED3, TMED5, TMED7, TMED8, TMED9, TMEM101, TMEM106A, TMEM106B, TMEM11, TMEM115,
TMEM116, TMEM120A, TMEM123, TMEM127, TMEM128, TMEM129, TMEM131, TMEM131L, TMEM134, TMEM138, TMEM141, TMEM143, TMEM147, TMEM14A, TMEM14C, TMEM150A, TMEM150B, TMEM154, TMEM158, TMEM160, TMEM161A, TMEM161B, TMEM164, TMEM165, TMEM167A,
TMEM167B, TMEM168, TMEM169, TMEM17, TMEM170B, TMEM175, TMEM179B, TMEM18, TMEM183A, TMEM184C, TMEM185B, TMEM186, TMEM198, TMEM198B, TMEM201, TMEM203, TMEM208, TMEM209, TMEM214, TMEM217, TMEM222, TMEM223, TMEM229B, TMEM230, TMEM234,
TMEM237, TMEM238, TMEM242, TMEM243, TMEM245, TMEM250, TMEM256, TMEM258, TMEM260, TMEM263, TMEM266, TMEM267, TMEM268, TMEM33, TMEM38A, TMEM39B, TMEM41B, TMEM42, TMEM43, TMEM44, TMEM45A, TMEM59, TMEM60, TMEM62, TMEM63B,
TMEM64, TMEM65, TMEM68, TMEM69, TMEM70, TMEM79, TMEM80, TMEM87A, TMEM87B, TMEM88, TMEM94, TMEM95, TMEM97, TMEM9B, TMF1, TMOD3, TMPO, TMPPE, TMSB10, TMSB4X, TMTC3, TMTC4, TMUB1, TMUB2, TMX1,
TMX2, TMX2-CTNND1, TNF, TNFAIP1, TNFAIP3, TNFAIP8, TNFRSF10A, TNFRSF10A-DT, TNFRSF12A, TNFRSF8, TNFSF14, TNFSF9, TNKS, TNKS2, TNNI2, TNPO2, TNPO3, TNRC6A, TNRC6B, TNRC6C, TOB1, TOB2, TOE1, TOGARAM1, TOM1,
TOM1L2, TOMM20, TOMM22, TOMM34, TOMM40, TOMM40L, TOMM5, TOMM6, TOMM7, TOMM70, TONSL, TOP1, TOP1MT, TOP2A, TOP2B, TOP3A, TOP3B, TOPBP1, TOPORS, TOR1A, TOR1AIP1, TOR1AIP2, TOR1B, TOR2A, TOR4A,
TOX4, TP53, TP53BP2, TP53I13, TP53INP1, TP53INP2, TP53RK, TP73, TPGS1, TPGS2, TPI1, TPI1P2, TPK1, TPM3, TPM4, TPP2, TPR, TPRA1, TPRG1L, TPRKB, TPRN, TPT1, TPX2, TRA2A, TRA2B,
TRABD, TRAF1, TRAF2, TRAF3IP2-AS1, TRAF3IP3, TRAF4, TRAF6, TRAF7, TRAIP, TRAK2, TRAM1, TRAM2, TRAP1, TRAPPC1, TRAPPC10, TRAPPC11, TRAPPC12, TRAPPC13, TRAPPC14, TRAPPC2, TRAPPC3, TRAPPC4, TRAPPC5, TRAPPC6A, TRAPPC6B,
TRAPPC8, TRDMT1, TREML2, TRERF1, TREX1, TRIAP1, TRIB1, TRIB2, TRIB3, TRIM11, TRIM23, TRIM24, TRIM25, TRIM26, TRIM27, TRIM28, TRIM29, TRIM32, TRIM33, TRIM35, TRIM37, TRIM39, TRIM41, TRIM44, TRIM45,
TRIM46, TRIM59, TRIM65, TRIM68, TRIM8, TRIP10, TRIP11, TRIP12, TRIP13, TRIP4, TRIP6, TRIR, TRMO, TRMT1, TRMT10A, TRMT10B, TRMT10C, TRMT11, TRMT112, TRMT1L, TRMT2A, TRMT44, TRMT5, TRMT6, TRMT61A,
TRMT61B, TRMU, TRNAU1AP, TRNT1, TROAP, TRPC2, TRPC4AP, TRPM7, TRPT1, TRPV2, TRRAP, TRUB1, TRUB2, TSACC, TSC1, TSC2, TSC22D2, TSC22D3, TSEN15, TSEN2, TSEN34, TSFM, TSG101, TSGA10, TSHZ1,
TSLIG1, TSLIG2, TSLIG3A, TSN, TSNAX, TSNAXIP1, TSPAN13, TSPAN32, TSPAN4, TSPAN5, TSPAN6, TSPOAP1, TSPYL1, TSPYL3, TSPYL4, TSR1, TSR2, TSR3, TSSC4, TSSK6, TST, TSTD2, TTBK2, TTC1, TTC13,
TTC14, TTC16, TTC17, TTC19, TTC23, TTC27, TTC3, TTC32, TTC33, TTC39B, TTC4, TTC41P, TTC5, TTC7A, TTC9C, TTF1, TTF2, TTI2, TTK, TTL, TTLL11, TTLL12, TTLL13, TTLL4, TTLL5,
TTLL9, TTPAL, TTYH2, TUBA1A, TUBA1B, TUBA1C, TUBA4A, TUBA4B, TUBB, TUBB2A, TUBB2B, TUBB3, TUBB4B, TUBD1, TUBE1, TUBG1, TUBG2, TUBGCP2, TUBGCP3, TUBGCP4, TUBGCP5, TUBGCP6, TUFM, TUFT1, TUG1,
TULP3, TUSC2, TUSC3, TUT1, TUT4, TUT7, TVP23B, TWF1, TWF2, TWNK, TXLNA, TXLNB, TXLNG, TXN, TXN2, TXNDC11, TXNDC12, TXNDC15, TXNDC16, TXNDC17, TXNDC5, TXNDC9, TXNIP, TXNL1, TXNL4A,
TXNL4B, TXNRD2, TXNRD3, TYK2, TYMS, TYMSOS, TYSND1, TYW1, TYW2, TYW3, TYW5, U2AF1, U2AF1L4, U2AF2, U2SURP, UAP1, UAP1L1, UBA1, UBA2, UBA3, UBA5, UBA52, UBA6, UBAC1, UBAC2,
UBAC2-AS1, UBALD1, UBALD2, UBAP1, UBAP2, UBAP2L, UBB, UBC, UBE2A, UBE2B, UBE2C, UBE2D1, UBE2D2, UBE2D3, UBE2D4, UBE2E1, UBE2E3, UBE2F, UBE2G1, UBE2G2, UBE2H, UBE2I, UBE2J1, UBE2J2, UBE2K,
UBE2L3, UBE2M, UBE2N, UBE2Q1, UBE2Q2, UBE2R2, UBE2S, UBE2T, UBE2V1, UBE2V2, UBE2W, UBE2Z, UBE3A, UBE3B, UBE3C, UBE4A, UBFD1, UBIAD1, UBL3, UBL4A, UBL5, UBL7, UBLCP1, UBN1, UBOX5,
UBP1, UBQLN1, UBQLN4, UBR1, UBR2, UBR3, UBR4, UBR5, UBR7, UBTD1, UBTD2, UBTF, UBXN1, UBXN11, UBXN4, UBXN6, UBXN7, UBXN8, UCHL1, UCHL5, UCK1, UCK2, UCKL1, UCP2, UFC1,
UFD1, UFL1, UFM1, UFSP1, UFSP2, UGDH, UGGT1, UGP2, UHRF1, UHRF2, UIMC1, ULK1, ULK2, ULK3, ULK4, UMPS, UNC119, UNC45A, UNC50, UNC93B1, UNG, UNK, UPF1, UPF2, UPF3A,
UPF3B, UQCC1, UQCC2, UQCC3, UQCC4, UQCC6, UQCR10, UQCR11, UQCRB, UQCRC1, UQCRC2, UQCRFS1, UQCRH, UQCRQ, URB1, URGCP, URI1, URM1, UROD, UROS, USB1, USE1, USF1, USF2, USF3,
USHBP1, USO1, USP1, USP10, USP11, USP12, USP14, USP15, USP16, USP19, USP20, USP21, USP24, USP27X, USP28, USP3, USP30, USP31, USP32, USP33, USP34, USP36, USP38, USP39, USP4,
USP40, USP42, USP45, USP46, USP47, USP48, USP49, USP5, USP51, USP6NL, USP7, USP8, USP9X, USPL1, UTP11, UTP14A, UTP14C, UTP15, UTP18, UTP20, UTP23, UTP25, UTP3, UTP4, UTP6,
UVSSA, UXS1, UXT, VAMP1, VAMP2, VAMP3, VAMP4, VAMP8, VANGL2, VAPA, VAPB, VARS1, VARS2, VASN, VASP, VAT1, VAV1, VBP1, VCAM1, VCF1, VCL, VCP, VCPIP1, VCPKMT, VDAC1,
VDAC2, VDAC3, VEGFA, VEGFB, VEZF1, VEZT, VHL, VIM, VIPAS39, VIRMA, VKORC1, VMA12, VMA21, VMA22, VMAC, VMO1, VMP1, VPREB1, VPREB3, VPS11, VPS13B, VPS13C, VPS16, VPS18, VPS25,
VPS26A, VPS26B, VPS26C, VPS28, VPS29, VPS33A, VPS33B, VPS35, VPS35L, VPS37A, VPS37B, VPS37C, VPS41, VPS45, VPS4A, VPS4B, VPS50, VPS51, VPS52, VPS53, VPS72, VPS8, VPS9D1, VRK1, VRK2,
VRK3, VSIG10, VTA1, VTI1B, VWA8, WAC, WAPL, WARS1, WARS2, WAS, WASF1, WASHC1, WASHC3, WASHC4, WASHC5, WASL, WBP1, WBP11, WBP1L, WBP2, WBP4, WDCP, WDFY2, WDFY4, WDHD1,
WDPCP, WDR1, WDR11, WDR12, WDR18, WDR24, WDR25, WDR26, WDR27, WDR3, WDR33, WDR35, WDR36, WDR37, WDR38, WDR4, WDR41, WDR43, WDR45, WDR45B, WDR46, WDR48, WDR5, WDR53, WDR54,
WDR55, WDR59, WDR5B, WDR62, WDR7, WDR70, WDR73, WDR74, WDR75, WDR76, WDR77, WDR81, WDR82, WDR89, WDR90, WDR91, WDR93, WDTC1, WEE1, WHAMM, WHR1, WIPF2, WIPI2, WIZ, WLS,
WNK1, WNT10A, WNT10B, WNT6, WRAP53, WRAP73, WRN, WRNIP1, WSB1, WTAP, WWOX, WWP1, WWP2, WWTR1, XAB2, XBP1, XIAP, XIRP1, XKR5, XPA, XPC, XPNPEP1, XPNPEP3, XPO1, XPO4,
XPO5, XPO6, XPOT, XPR1, XRCC1, XRCC2, XRCC3, XRCC4, XRCC5, XRCC6, XRN1, XRN2, XRRA1, XTBD1, XXYLT1, XYLB, YAE1, YARS1, YARS2, YBEY, YBX1, YBX3, YDJC, YEATS4, YES1,
YIF1A, YIPF2, YIPF3, YIPF4, YIPF5, YIPF6, YJU2, YJU2B, YKT6, YLPM1, YME1L1, YOD1, YPEL3, YPEL5, YRDC, YTHDC1, YTHDF1, YTHDF2, YTHDF3, YWHAB, YWHAE, YWHAG, YWHAH, YWHAH-AS1, YWHAQ,
YWHAZ, YY1, ZBED3, ZBED4, ZBED5, ZBED6, ZBED8, ZBTB1, ZBTB10, ZBTB11, ZBTB12, ZBTB14, ZBTB17, ZBTB2, ZBTB21, ZBTB22, ZBTB24, ZBTB25, ZBTB26, ZBTB3, ZBTB32, ZBTB33, ZBTB35, ZBTB37, ZBTB4,
ZBTB40, ZBTB41, ZBTB43, ZBTB44, ZBTB45, ZBTB48, ZBTB49, ZBTB5, ZBTB6, ZBTB7A, ZBTB7B, ZBTB9, ZC3H10, ZC3H11A, ZC3H12A, ZC3H13, ZC3H14, ZC3H15, ZC3H18, ZC3H3, ZC3H4, ZC3H6, ZC3H7A, ZC3H7B, ZC3HAV1,
ZC3HC1, ZC4H2, ZCCHC17, ZCCHC2, ZCCHC3, ZCCHC4, ZCCHC7, ZCCHC8, ZCCHC9, ZCRB1, ZCWPW1, ZDHHC1, ZDHHC12, ZDHHC13, ZDHHC14, ZDHHC16, ZDHHC17, ZDHHC2, ZDHHC20, ZDHHC21, ZDHHC24, ZDHHC3, ZDHHC4, ZDHHC5, ZDHHC7,
ZDHHC8, ZDHHC9, ZEB1, ZER1, ZFAND2A, ZFAND2B, ZFAND3, ZFAND4, ZFAND5, ZFAS1, ZFAT, ZFC3H1, ZFHX2, ZFP1, ZFP14, ZFP28, ZFP3, ZFP36, ZFP36L1, ZFP36L2, ZFP41, ZFP62, ZFP64, ZFP69, ZFP90,
ZFP91, ZFPL1, ZFPM1, ZFR, ZFR2, ZFTA, ZFX, ZFYVE1, ZFYVE19, ZFYVE21, ZFYVE26, ZGPAT, ZGRF1, ZHX1, ZHX3, ZIC5, ZKSCAN1, ZKSCAN2, ZKSCAN3, ZKSCAN5, ZKSCAN8, ZMAT1, ZMAT2, ZMAT3, ZMAT5,
ZMIZ1, ZMIZ2, ZMPSTE24, ZMYM1, ZMYM3, ZMYM4, ZMYM6, ZMYND11, ZMYND12, ZMYND19, ZMYND8, ZNF106, ZNF12, ZNF14, ZNF142, ZNF143, ZNF146, ZNF148, ZNF165, ZNF169, ZNF174, ZNF175, ZNF18, ZNF180, ZNF182,
ZNF184, ZNF189, ZNF2, ZNF202, ZNF205, ZNF207, ZNF212, ZNF213, ZNF219, ZNF22, ZNF235, ZNF236, ZNF239, ZNF24, ZNF251, ZNF253, ZNF260, ZNF263, ZNF266, ZNF267, ZNF274, ZNF275, ZNF276, ZNF277, ZNF280B,
ZNF280C, ZNF280D, ZNF281, ZNF282, ZNF292, ZNF296, ZNF3, ZNF316, ZNF317, ZNF318, ZNF319, ZNF32, ZNF322, ZNF324, ZNF326, ZNF335, ZNF341, ZNF346, ZNF354C, ZNF358, ZNF362, ZNF367, ZNF382, ZNF383, ZNF384,
ZNF394, ZNF395, ZNF397, ZNF398, ZNF407, ZNF408, ZNF410, ZNF414, ZNF416, ZNF420, ZNF425, ZNF426, ZNF428, ZNF43, ZNF436, ZNF438, ZNF441, ZNF442, ZNF443, ZNF444, ZNF445, ZNF446, ZNF449, ZNF451, ZNF460,
ZNF473, ZNF48, ZNF491, ZNF496, ZNF507, ZNF511, ZNF512, ZNF513, ZNF518A, ZNF519, ZNF524, ZNF526, ZNF551, ZNF560, ZNF563, ZNF565, ZNF566, ZNF567, ZNF574, ZNF580, ZNF581, ZNF593, ZNF595, ZNF597, ZNF598,
ZNF605, ZNF606, ZNF608, ZNF613, ZNF621, ZNF622, ZNF623, ZNF628, ZNF629, ZNF638, ZNF639, ZNF644, ZNF646, ZNF653, ZNF655, ZNF665, ZNF668, ZNF672, ZNF676, ZNF687, ZNF689, ZNF691, ZNF692, ZNF696, ZNF703,
ZNF706, ZNF707, ZNF710, ZNF717, ZNF726, ZNF729, ZNF740, ZNF746, ZNF76, ZNF761, ZNF764, ZNF768, ZNF770, ZNF771, ZNF773, ZNF777, ZNF780A, ZNF780B, ZNF784, ZNF787, ZNF790, ZNF799, ZNF8, ZNF800, ZNF821,
ZNF827, ZNF830, ZNF839, ZNF846, ZNF865, ZNF878, ZNF879, ZNF91, ZNF93, ZNFX1, ZNG1A, ZNHIT1, ZNHIT2, ZNHIT3, ZNHIT6, ZNRD2, ZNRF1, ZNRF2, ZPBP, ZPR1, ZRANB2, ZRANB3, ZRSR2, ZSCAN10, ZSCAN12,
ZSCAN2, ZSCAN20, ZSCAN21, ZSCAN22, ZSCAN26, ZSCAN29, ZSWIM3, ZSWIM4, ZSWIM6, ZSWIM7, ZSWIM8, ZSWIM9, ZUP1, ZW10, ZWILCH, ZWINT, ZXDC, ZYG11B, ZYX, ZZEF1, ZZZ3

Set: KAT2A
K(lysine) acetyltransferase 2A. KAT2A, or GCN5, is a histone acetyltransferase (HAT) that functions primarily as a transcriptional activator. It also functions as a repressor of NF-kappa-B (see MIM 164011) by promoting ubiquitination of the NF-kappa-B subunit RELA (MIM 164014) in a HAT-independent manner (Mao et al., 2009 [PubMed 19339690]).[supplied by OMIM, Sep 2009] (NCBI Entrez Gene Database, 2648)
Link: http://www.ncbi.nlm.nih.gov/gene/2648
